Organism: Rattus norvegicus
Source: miEAA, miRWalk GO mature

microRNAs (9):
- rno-miR-31a-5p
- rno-miR-29b-3p
- rno-miR-34a-5p
- rno-miR-124-3p
- rno-miR-223-3p
- rno-miR-382-5p
- rno-miR-218a-5p
- rno-miR-409a-3p
- rno-miR-290

microRNA set: GO0045665 negative regulation of neuron differentiation
